# immunodeficiency 33

Organism: Rattus norvegicus
Source: Alliance of Genome Resources disease annotations
Evidence codes: IEA electronic annotation

A combined immunodeficiency characterized by early-onset severe infection and variable immunological abnormalities that has material basis in hemizygous mutation in the IKBKG gene on chromosome Xq28.

Associated genes (1):
- Ikbkg (inhibitor of nuclear factor kappa B kinase regulatory subunit gamma): implicated via orthology, IEA based on IKBKG (Hsa)

Identifier: DOID:0112003
Synonyms: AMCBX1; atypical mycobacterial infection, disseminated, X-linked 1; Atypical Mycobacterial Infection, Familial Disseminated, X-Linked 1; atypical mycobacteriosis, familial, X-linked 1; IMD33; IMMUNODEFICIENCY 33, MYCOBACTERIOSIS, X-LINKED
Parent terms: is a X-linked recessive disease; is a combined immunodeficiency; is a Nontuberculous Mycobacterium Infections
